Relations of Homo sapiens KRT40 in curated interaction databases, through Pathway Commons

KRT40 interacts with AASDH (BioGRID) [PMID 33961781]; ACSF3 (IntAct/BioGRID) [PMID 32296183]; ACTA1 (BioGRID) [PMID 33961781]; ADAMTS1 (IntAct/BioGRID) [PMID 32296183]; ADAMTSL3 (IntAct/BioGRID) [PMID 25416956]; AEN (IntAct/BioGRID) [PMID 25416956]; AGXT (IntAct/BioGRID) [PMID 32296183]; AIRIM (IntAct/BioGRID) [PMID 25416956]; AKAP17A (IntAct/BioGRID) [PMID 25416956]; ALDH3B1 (IntAct/BioGRID) [PMID 25416956]; ANKRD36 (BioGRID) [PMID 33961781]; ANKRD36BP1 (IntAct/BioGRID) [PMID 25416956]; AP1M1 (IntAct/BioGRID) [PMID 25416956, 32296183]; AQP1 (IntAct/BioGRID) [PMID 25416956]; AQP5 (IntAct/BioGRID) [PMID 25416956]; ARID5A (IntAct/BioGRID) [PMID 25416956]; ARMC7 (IntAct/BioGRID) [PMID 25416956, 32296183]; ARSI (IntAct/BioGRID) [PMID 25416956]; ASMTL (IntAct/BioGRID) [PMID 25416956]; ATE1 (BioGRID) [PMID 33961781]; ATOSA (IntAct/BioGRID) [PMID 25416956]; ATPAF2 (IntAct/BioGRID) [PMID 25416956, 25910212]; AVPI1 (IntAct/BioGRID) [PMID 25416956]; AXIN1 (IntAct/BioGRID) [PMID 26871637]; BAHD1 (IntAct/BioGRID) [PMID 25416956].
KRT40 interacts with BARD1 (IntAct/BioGRID) [PMID 25416956]; BCAS2 (IntAct/BioGRID) [PMID 25416956, 33961781]; BEX2 (IntAct/BioGRID) [PMID 25416956]; BRME1 (IntAct/BioGRID) [PMID 25416956]; BYSL (IntAct/BioGRID) [PMID 25416956, 32296183]; C10orf62 (IntAct/BioGRID) [PMID 25416956]; C11orf87 (IntAct/BioGRID) [PMID 25416956]; C19orf73 (IntAct/BioGRID) [PMID 25416956]; C1orf216 (IntAct/BioGRID) [PMID 25416956]; C22orf46P (BioGRID) [PMID 25416956]; C2CD6 (IntAct/BioGRID) [PMID 25416956]; C2orf68 (IntAct/BioGRID) [PMID 32296183]; C5orf60 (IntAct/BioGRID) [PMID 25416956]; C6orf226 (IntAct/BioGRID) [PMID 25416956]; C8orf48 (IntAct/BioGRID) [PMID 25416956]; CA6 (IntAct/BioGRID) [PMID 25416956]; CARD9 (IntAct/BioGRID) [PMID 25416956]; CATIP (IntAct/BioGRID) [PMID 25416956]; CBX8 (IntAct/BioGRID) [PMID 25416956, 32296183]; CCDC112 (IntAct/BioGRID) [PMID 25416956]; CCDC116 (IntAct/BioGRID) [PMID 32296183]; CCDC120 (IntAct/BioGRID) [PMID 25416956, 29892012]; CCDC146 (IntAct/BioGRID) [PMID 25416956]; CCDC185 (IntAct/BioGRID) [PMID 25416956, 32296183]; CCDC186 (BioGRID) [PMID 33961781].
KRT40 interacts with CCDC198 (IntAct/BioGRID) [PMID 25416956]; CCDC26 (BioGRID) [PMID 25416956]; CCDC93 (BioGRID) [PMID 25416956]; CCER1 (IntAct/BioGRID) [PMID 25416956]; CCHCR1 (IntAct/BioGRID) [PMID 25416956, 29892012, 32296183, 33961781]; CCNG1 (IntAct/BioGRID) [PMID 25416956]; CD33 (IntAct/BioGRID) [PMID 25416956]; CDC20B (IntAct/BioGRID) [PMID 25416956]; CDK18 (IntAct/BioGRID) [PMID 25416956]; CDK5R1 (IntAct/BioGRID) [PMID 25416956]; CDK5RAP2 (BioGRID) [PMID 33961781]; CELA2B (IntAct/BioGRID) [PMID 25416956]; CEP57 (IntAct/BioGRID) [PMID 25416956]; CEP57L1 (IntAct/BioGRID) [PMID 25416956]; CEP63 (BioGRID) [PMID 33961781]; CFAP206 (IntAct/BioGRID) [PMID 25416956, 32296183]; CHCHD2 (IntAct/BioGRID) [PMID 25416956]; CHCHD3 (IntAct/BioGRID) [PMID 25416956]; CHIC2 (IntAct/BioGRID) [PMID 25416956]; CLEC18A (IntAct/BioGRID) [PMID 25416956]; CNNM3 (IntAct/BioGRID) [PMID 32296183]; CNTF (IntAct/BioGRID) [PMID 25416956]; COL8A1 (IntAct/BioGRID) [PMID 25416956]; COMT (IntAct/BioGRID) [PMID 25416956]; COX5A (IntAct/BioGRID) [PMID 25416956].
KRT40 interacts with CREB5 (IntAct/BioGRID) [PMID 25416956, 32296183]; CRY2 (IntAct/BioGRID) [PMID 32296183]; CTC1 (BioGRID) [PMID 33961781]; CTSZ (IntAct/BioGRID) [PMID 25416956]; CWF19L2 (IntAct/BioGRID) [PMID 25416956]; CYCS (IntAct/BioGRID) [PMID 25416956, 25910212]; CYTH4 (BioGRID) [PMID 25416956]; DAAM2 (BioGRID) [PMID 25416956]; DCDC2B (IntAct/BioGRID) [PMID 25416956]; DCX (IntAct/BioGRID) [PMID 25416956]; DDX24 (BioGRID) [PMID 35864588]; DDX6 (IntAct/BioGRID) [PMID 25416956]; DHX57 (IntAct/BioGRID) [PMID 32296183]; DLGAP2 (IntAct/BioGRID) [PMID 25416956, 29892012]; DMRT3 (IntAct/BioGRID) [PMID 25416956, 32296183]; DOCK2 (IntAct/BioGRID) [PMID 25416956, 32296183]; DOCK8 (IntAct/BioGRID) [PMID 25416956]; DTNB (IntAct/BioGRID) [PMID 25416956]; EIF4E2 (IntAct/BioGRID) [PMID 25416956]; ELOA (IntAct/BioGRID) [PMID 25416956]; EMID1 (BioGRID) [PMID 33961781]; ENKD1 (IntAct/BioGRID) [PMID 32296183]; EXOC3-AS1 (IntAct/BioGRID) [PMID 25416956]; EXPH5 (BioGRID) [PMID 33961781]; FAAP100 (BioGRID) [PMID 33961781].
KRT40 interacts with FADS2 (IntAct/BioGRID) [PMID 32296183]; FAM107A (IntAct/BioGRID) [PMID 25416956]; FAM124B (IntAct/BioGRID) [PMID 25416956]; FAM27E3 (IntAct/BioGRID) [PMID 25416956]; FAM74A4 (IntAct/BioGRID) [PMID 25416956]; FAM74A6 (IntAct) [PMID 25416956]; FAM83H (BioGRID) [PMID 33961781]; FAM90A1 (IntAct/BioGRID) [PMID 25416956, 32296183]; FARS2 (IntAct/BioGRID) [PMID 25416956, 32296183]; FASLG (IntAct/BioGRID) [PMID 25416956]; FBF1 (IntAct/BioGRID) [PMID 25416956]; FBXL18 (IntAct/BioGRID) [PMID 25416956]; FBXO34 (IntAct/BioGRID) [PMID 25416956]; FBXW5 (IntAct/BioGRID) [PMID 25416956]; FEZF1 (IntAct/BioGRID) [PMID 32296183]; FKBP1B (IntAct/BioGRID) [PMID 25416956]; FNDC11 (IntAct/BioGRID) [PMID 25416956]; FOXB1 (IntAct/BioGRID) [PMID 25416956]; FRG1 (IntAct/BioGRID) [PMID 25416956]; GAD1 (BioGRID) [PMID 26871637]; GADD45GIP1 (IntAct/BioGRID) [PMID 32296183]; GARIN6 (IntAct/BioGRID) [PMID 25416956]; GATA2 (IntAct/BioGRID) [PMID 25416956]; GATAD2A (IntAct/BioGRID) [PMID 25416956]; GEM (IntAct/BioGRID) [PMID 25416956].
KRT40 interacts with GFOD1 (IntAct/BioGRID) [PMID 25416956]; GGN (IntAct/BioGRID) [PMID 25416956]; GLIDR (BioGRID) [PMID 25416956]; GNAI2 (IntAct/BioGRID) [PMID 25416956]; GNE (IntAct/BioGRID) [PMID 32296183]; GNG5 (IntAct/BioGRID) [PMID 25416956]; GOLGA6L2 (IntAct/BioGRID) [PMID 25416956]; GPATCH2L (IntAct/BioGRID) [PMID 25416956]; GTF3C5 (IntAct/BioGRID) [PMID 25416956]; GUCD1 (IntAct/BioGRID) [PMID 25416956]; HAPLN2 (IntAct/BioGRID) [PMID 32296183]; HAUS1 (IntAct/BioGRID) [PMID 25416956]; HBA1 (IntAct/BioGRID) [PMID 25416956]; HBA2 (IntAct/BioGRID) [PMID 25416956]; HBZ (IntAct/BioGRID) [PMID 25416956]; HCK (IntAct/BioGRID) [PMID 25416956, 32296183]; HDAC4 (IntAct/BioGRID) [PMID 25416956, 32296183]; HGS (IntAct/BioGRID) [PMID 25416956, 26871637]; HNRNPLL (BioGRID) [PMID 26871637]; HOXA1 (IntAct/BioGRID) [PMID 25416956]; HOXB9 (IntAct/BioGRID) [PMID 32296183]; HOXC8 (IntAct/BioGRID) [PMID 32296183]; HSD3B7 (IntAct/BioGRID) [PMID 32296183]; HSF4 (IntAct/BioGRID) [PMID 32296183]; HSPA12B (IntAct/BioGRID) [PMID 25416956].
KRT40 interacts with HSPA8 (BioGRID) [PMID 32687490]; HSPD1 (IntAct/BioGRID) [PMID 25416956]; IFFO1 (BioGRID) [PMID 33961781]; ING5 (IntAct/BioGRID) [PMID 25416956]; INO80B (IntAct/BioGRID) [PMID 32296183]; INPP5D (IntAct/BioGRID) [PMID 25416956]; IQUB (IntAct/BioGRID) [PMID 25416956]; ISCU (IntAct/BioGRID) [PMID 25416956]; ITGB4 (IntAct/BioGRID) [PMID 32296183]; ITGB5 (IntAct/BioGRID) [PMID 25416956]; JOSD1 (IntAct/BioGRID) [PMID 25416956, 32296183]; KANK2 (IntAct/BioGRID) [PMID 32296183]; KAT5 (IntAct/BioGRID) [PMID 25416956]; KCTD9 (IntAct/BioGRID) [PMID 25416956]; KDM1A (IntAct/BioGRID) [PMID 32296183]; KIFC3 (IntAct/BioGRID) [PMID 25416956]; KLHL38 (IntAct/BioGRID) [PMID 25416956]; KPNA2 (IntAct/BioGRID) [PMID 25416956]; KRT2 (IntAct/BioGRID) [PMID 25416956, 25910212, 32296183]; KRT20 (IntAct/BioGRID) [PMID 25416956]; KRT4 (IntAct/BioGRID) [PMID 25416956, 31515488, 32296183]; KRT5 (IntAct/BioGRID) [PMID 25416956, 32296183]; KRT6A (IntAct/BioGRID) [PMID 25416956, 25910212, 26871637, 32296183]; KRT6B (IntAct/BioGRID) [PMID 32296183]; KRT6C (IntAct/BioGRID) [PMID 25416956, 32296183].
KRT40 interacts with KRT71 (IntAct/BioGRID) [PMID 25416956, 32296183]; KRT72 (IntAct/BioGRID) [PMID 25416956]; KRT75 (IntAct/BioGRID) [PMID 32296183]; KRT76 (IntAct/BioGRID) [PMID 32296183]; KRT8 (IntAct/BioGRID) [PMID 25416956, 32296183]; KRT81 (IntAct/BioGRID) [PMID 25416956, 32296183]; KRT82 (IntAct/BioGRID) [PMID 32296183]; KRT83 (IntAct/BioGRID) [PMID 32296183]; KRT85 (IntAct/BioGRID) [PMID 32296183]; KRT86 (IntAct/BioGRID) [PMID 32296183]; LAGE3 (IntAct/BioGRID) [PMID 25416956, 32296183]; LCE3E (IntAct/BioGRID) [PMID 25416956]; LENG1 (IntAct/BioGRID) [PMID 25416956, 32296183]; LHX4 (BioGRID) [PMID 26871637]; LIMS2 (IntAct/BioGRID) [PMID 25416956]; LIN37 (IntAct/BioGRID) [PMID 25416956]; LINC00636 (BioGRID) [PMID 25416956]; LINC01588 (BioGRID) [PMID 25416956]; LMF2 (IntAct/BioGRID) [PMID 25416956]; LMO1 (IntAct/BioGRID) [PMID 25416956]; LMO2 (IntAct/BioGRID) [PMID 25416956]; LMO4 (IntAct/BioGRID) [PMID 25416956]; LRCH4 (IntAct/BioGRID) [PMID 25416956]; MAB21L2 (IntAct/BioGRID) [PMID 25416956]; MAGOHB (IntAct/BioGRID) [PMID 25416956].
KRT40 interacts with MAPKBP1 (IntAct/BioGRID) [PMID 25416956]; MARK4 (IntAct/BioGRID) [PMID 25416956]; MED4 (BioGRID) [PMID 33961781]; MED8 (IntAct/BioGRID) [PMID 25416956]; METTL17 (IntAct/BioGRID) [PMID 25416956, 26871637, 29892012]; MFAP1 (IntAct/BioGRID) [PMID 25416956]; MID2 (IntAct/BioGRID) [PMID 32296183]; MOB3C (IntAct/BioGRID) [PMID 25416956]; MOBP (IntAct/BioGRID) [PMID 26871637]; MOS (IntAct/BioGRID) [PMID 25416956]; MRPL11 (IntAct/BioGRID) [PMID 25416956]; MRRF (IntAct/BioGRID) [PMID 32296183]; MSRB3 (IntAct/BioGRID) [PMID 32296183]; MTA1 (IntAct/BioGRID) [PMID 25416956, 31515488]; MTFR1 (BioGRID) [PMID 33961781]; MTFR2 (BioGRID) [PMID 33961781]; MXI1 (IntAct/BioGRID) [PMID 25416956, 26871637]; MYH1 (BioGRID) [PMID 33961781]; MYH2 (BioGRID) [PMID 33961781]; MYH3 (BioGRID) [PMID 33961781]; MYH4 (BioGRID) [PMID 33961781]; MYH7 (BioGRID) [PMID 33961781]; MYH8 (BioGRID) [PMID 33961781]; MYO5C (BioGRID) [PMID 33961781]; MYO9A (BioGRID) [PMID 33961781].
KRT40 interacts with MYPOP (IntAct/BioGRID) [PMID 32296183]; NAB2 (BioGRID) [PMID 25416956]; NAPRT (IntAct/BioGRID) [PMID 25416956]; NDE1 (BioGRID) [PMID 33961781]; NDEL1 (IntAct/BioGRID) [PMID 25416956, 33961781]; NEK6 (IntAct/BioGRID) [PMID 25416956, 32296183]; NEURL1B (BioGRID) [PMID 33961781]; NFKBID (IntAct/BioGRID) [PMID 25416956]; NFYC (BioGRID) [PMID 33961781]; NINJ1 (IntAct/BioGRID) [PMID 25416956]; NPBWR2 (IntAct/BioGRID) [PMID 25416956]; NPPB (IntAct/BioGRID) [PMID 25416956]; NR1D2 (IntAct/BioGRID) [PMID 25416956]; NXF1 (IntAct/BioGRID) [PMID 25416956]; ODAD4 (IntAct/BioGRID) [PMID 25416956]; OIP5 (IntAct/BioGRID) [PMID 32296183]; OPCML (IntAct/BioGRID) [PMID 25416956]; OTUB2 (BioGRID) [PMID 25416956]; PCNT (BioGRID) [PMID 33961781]; PDLIM5 (IntAct/BioGRID) [PMID 25416956]; PGLS (BioGRID) [PMID 25416956]; PHF1 (IntAct/BioGRID) [PMID 32296183]; PHF21A (IntAct/BioGRID) [PMID 25416956]; PHLDA1 (BioGRID) [PMID 32296183]; PIGS (IntAct/BioGRID) [PMID 25416956].
KRT40 interacts with PIMREG (IntAct/BioGRID) [PMID 25416956, 26871637]; PIN1 (IntAct/BioGRID) [PMID 25416956]; PKD2 (IntAct/BioGRID) [PMID 25416956]; POLDIP3 (BioGRID) [PMID 25416956]; POLL (IntAct/BioGRID) [PMID 25416956]; POM121L8P (BioGRID) [PMID 25416956]; POP5 (IntAct/BioGRID) [PMID 25416956]; PPP1R18 (IntAct/BioGRID) [PMID 25416956]; PRAM1 (IntAct/BioGRID) [PMID 25416956]; PRKAA1 (IntAct/BioGRID) [PMID 25416956]; PRKAB2 (IntAct/BioGRID) [PMID 25416956, 32296183]; PRPF18 (IntAct/BioGRID) [PMID 32296183]; PRPF31 (IntAct/BioGRID) [PMID 25416956, 25910212]; PSMA1 (IntAct/BioGRID) [PMID 25416956]; PSMB1 (IntAct/BioGRID) [PMID 32296183]; PSMC5 (IntAct/BioGRID) [PMID 25416956, 29892012, 31515488]; PTGER3 (IntAct/BioGRID) [PMID 25416956]; PTPMT1 (IntAct/BioGRID) [PMID 25416956]; PXMP2 (BioGRID) [PMID 25416956]; QPRT (IntAct/BioGRID) [PMID 25416956]; RAB3IL1 (IntAct/BioGRID) [PMID 25416956]; RAB3IP (IntAct/BioGRID) [PMID 25416956]; RAC1 (IntAct/BioGRID) [PMID 25416956]; RASSF5 (IntAct/BioGRID) [PMID 25416956]; RBM41 (IntAct/BioGRID) [PMID 25416956].
KRT40 interacts with RCOR3 (IntAct/BioGRID) [PMID 25416956]; RECK (BioGRID) [PMID 25416956]; RGS8 (IntAct/BioGRID) [PMID 32296183]; RNF213 (IntAct/BioGRID) [PMID 25416956]; RNF6 (BioGRID) [PMID 26871637]; RPL11 (IntAct/BioGRID) [PMID 25416956]; RSPH14 (IntAct/BioGRID) [PMID 25416956]; RTP5 (IntAct/BioGRID) [PMID 25416956]; RWDD2B (IntAct/BioGRID) [PMID 25416956, 32296183]; RXRB (IntAct/BioGRID) [PMID 26871637]; SCAND1 (IntAct/BioGRID) [PMID 32296183]; SCOC (IntAct/BioGRID) [PMID 25416956]; SEMA4C (IntAct/BioGRID) [PMID 25416956]; SENP5 (BioGRID) [PMID 33961781]; SETD5 (IntAct/BioGRID) [PMID 25416956]; SH2D4A (IntAct/BioGRID) [PMID 25416956, 32296183]; SHC3 (IntAct/BioGRID) [PMID 25416956, 32296183]; SHFL (IntAct/BioGRID) [PMID 25416956, 32296183]; SIRPA (BioGRID) [PMID 25416956]; SLC23A1 (IntAct/BioGRID) [PMID 32296183]; SLC25A10 (IntAct/BioGRID) [PMID 25416956]; SLIRP (IntAct/BioGRID) [PMID 25416956]; SLU7 (IntAct/BioGRID) [PMID 25416956]; SMARCE1 (IntAct/BioGRID) [PMID 25416956, 32296183]; SMCO4 (IntAct/BioGRID) [PMID 25416956].
KRT40 interacts with SNAI1 (IntAct/BioGRID) [PMID 25416956, 31515488]; SNHG11 (BioGRID) [PMID 25416956]; SNRPB (IntAct/BioGRID) [PMID 25416956]; SNW1 (IntAct/BioGRID) [PMID 25416956]; SPATA24 (IntAct/BioGRID) [PMID 25416956]; SPATC1L (IntAct/BioGRID) [PMID 32296183]; SPEF1 (IntAct/BioGRID) [PMID 25416956]; SPG7 (IntAct/BioGRID) [PMID 25416956]; SPMIP2 (IntAct/BioGRID) [PMID 32296183]; SRCIN1 (BioGRID) [PMID 33961781]; SRSF2 (BioGRID) [PMID 25416956]; SSX2 (IntAct/BioGRID) [PMID 25416956]; SSX2B (IntAct/BioGRID) [PMID 25416956]; SSX2IP (IntAct/BioGRID) [PMID 25416956]; SUOX (IntAct/BioGRID) [PMID 32296183]; SYT6 (IntAct/BioGRID) [PMID 25416956]; TACO1 (IntAct/BioGRID) [PMID 32296183]; TAPBPL (BioGRID) [PMID 25416956]; TBC1D16 (BioGRID) [PMID 25416956]; TBC1D2 (BioGRID) [PMID 33961781]; TBC1D21 (IntAct/BioGRID) [PMID 32296183]; TBC1D22B (IntAct/BioGRID) [PMID 25416956, 29892012]; TCEA2 (IntAct/BioGRID) [PMID 25416956]; TCEANC (IntAct/BioGRID) [PMID 32296183]; TCHP (IntAct/BioGRID) [PMID 25416956].
KRT40 interacts with TEAD4 (IntAct/BioGRID) [PMID 26871637, 32296183]; THAP11 (BioGRID) [PMID 33961781]; THAP7 (IntAct/BioGRID) [PMID 25416956]; TIE1 (IntAct/BioGRID) [PMID 25416956]; TLE5 (IntAct/BioGRID) [PMID 25416956, 32296183]; TMEM231 (IntAct/BioGRID) [PMID 25416956]; TMEM241 (BioGRID) [PMID 25416956]; TMSB4X (BioGRID) [PMID 25416956]; TNIP3 (IntAct/BioGRID) [PMID 25416956]; TNNT1 (IntAct/BioGRID) [PMID 25416956]; TRAF4 (IntAct/BioGRID) [PMID 25416956, 32296183, 33961781]; TRIM42 (IntAct/BioGRID) [PMID 25416956]; TRIM9 (BioGRID) [PMID 33961781]; TROAP (IntAct/BioGRID) [PMID 25416956]; TRPV6 (BioGRID) [PMID 25416956]; TSC22D4 (BioGRID) [PMID 25416956]; TSGA10IP (IntAct/BioGRID) [PMID 25416956]; TSHZ3 (IntAct/BioGRID) [PMID 25416956]; TTC23 (IntAct/BioGRID) [PMID 25416956]; TTC9C (IntAct/BioGRID) [PMID 32296183]; TTLL10 (IntAct/BioGRID) [PMID 25416956]; TUBG1 (BioGRID) [PMID 33961781]; TUBGCP2 (BioGRID) [PMID 33961781]; TUBGCP3 (BioGRID) [PMID 33961781]; TXLNA (IntAct/BioGRID) [PMID 25416956, 32296183, 33961781].
KRT40 interacts with TXLNG (BioGRID) [PMID 33961781]; TXN2 (IntAct/BioGRID) [PMID 25416956]; TXNDC5 (BioGRID) [PMID 25416956]; TYK2 (IntAct/BioGRID) [PMID 25416956]; TYRO3 (IntAct/BioGRID) [PMID 25416956]; UACA (IntAct/BioGRID) [PMID 25416956]; UBASH3A (IntAct/BioGRID) [PMID 25416956]; UCMA (BioGRID) [PMID 25416956]; USHBP1 (IntAct/BioGRID) [PMID 25416956]; USP2 (IntAct/BioGRID) [PMID 25416956, 32296183]; USP21 (IntAct/BioGRID) [PMID 25416956]; UTP14C (BioGRID) [PMID 25416956]; UTP23 (IntAct/BioGRID) [PMID 25416956]; UXT (IntAct/BioGRID) [PMID 25416956]; VEZF1 (IntAct/BioGRID) [PMID 32296183]; WDR25 (IntAct/BioGRID) [PMID 25416956]; WT1 (IntAct/BioGRID) [PMID 25416956, 31515488]; WT1-AS (IntAct/BioGRID) [PMID 25416956]; ZBTB16 (IntAct/BioGRID) [PMID 25416956, 26871637, 32296183]; ZBTB24 (IntAct/BioGRID) [PMID 25416956]; ZBTB38 (IntAct/BioGRID) [PMID 25416956]; ZBTB42 (IntAct/BioGRID) [PMID 32296183]; ZC2HC1C (IntAct/BioGRID) [PMID 25416956]; ZFHX3 (IntAct/BioGRID) [PMID 25416956]; ZFP1 (IntAct/BioGRID) [PMID 32296183].
KRT40 interacts with ZFP2 (IntAct/BioGRID) [PMID 25416956, 32296183]; ZFP69B (IntAct/BioGRID) [PMID 25416956]; ZFYVE21 (IntAct/BioGRID) [PMID 25416956]; ZFYVE26 (IntAct/BioGRID) [PMID 25416956, 32296183]; ZGPAT (IntAct/BioGRID) [PMID 25416956, 26871637]; ZMAT2 (IntAct/BioGRID) [PMID 25416956]; ZNF101 (IntAct/BioGRID) [PMID 25416956]; ZNF124 (IntAct/BioGRID) [PMID 25416956]; ZNF138 (IntAct/BioGRID) [PMID 25416956]; ZNF165 (IntAct/BioGRID) [PMID 25416956]; ZNF17 (IntAct/BioGRID) [PMID 32296183]; ZNF20 (IntAct/BioGRID) [PMID 25416956]; ZNF202 (IntAct/BioGRID) [PMID 25416956, 32296183]; ZNF230 (IntAct/BioGRID) [PMID 25416956]; ZNF250 (IntAct/BioGRID) [PMID 25416956, 32296183]; ZNF26 (IntAct/BioGRID) [PMID 25416956]; ZNF266 (IntAct/BioGRID) [PMID 25416956]; ZNF268 (BioGRID) [PMID 33961781]; ZNF286A (IntAct/BioGRID) [PMID 25416956]; ZNF317 (IntAct/BioGRID) [PMID 25416956]; ZNF319 (IntAct/BioGRID) [PMID 32296183]; ZNF329 (IntAct/BioGRID) [PMID 25416956]; ZNF337 (IntAct/BioGRID) [PMID 25416956]; ZNF408 (IntAct/BioGRID) [PMID 32296183]; ZNF410 (IntAct/BioGRID) [PMID 32296183].
KRT40 interacts with ZNF417 (IntAct/BioGRID) [PMID 25416956, 32296183]; ZNF438 (IntAct/BioGRID) [PMID 32296183]; ZNF439 (IntAct/BioGRID) [PMID 25416956, 32296183]; ZNF445 (BioGRID) [PMID 33961781]; ZNF446 (IntAct/BioGRID) [PMID 25416956, 32296183]; ZNF488 (IntAct/BioGRID) [PMID 25416956]; ZNF490 (IntAct/BioGRID) [PMID 25416956]; ZNF564 (IntAct/BioGRID) [PMID 25416956]; ZNF569 (IntAct/BioGRID) [PMID 25416956]; ZNF575 (IntAct/BioGRID) [PMID 32296183]; ZNF580 (IntAct/BioGRID) [PMID 32296183]; ZNF581 (IntAct/BioGRID) [PMID 25416956, 32296183]; ZNF587 (IntAct/BioGRID) [PMID 25416956, 32296183]; ZNF625 (IntAct/BioGRID) [PMID 25416956]; ZNF655 (IntAct/BioGRID) [PMID 25416956]; ZNF688 (BioGRID) [PMID 26871637]; ZNF696 (BioGRID) [PMID 33961781]; ZNF697 (BioGRID) [PMID 25416956]; ZNF702P (IntAct/BioGRID) [PMID 25416956]; ZNF76 (IntAct/BioGRID) [PMID 32296183]; ZNF785 (BioGRID) [PMID 26871637]; ZNF791 (BioGRID) [PMID 33961781]; ZNF792 (IntAct/BioGRID) [PMID 25416956]; ZNF844 (IntAct/BioGRID) [PMID 25416956, 32296183]; ZNF865 (BioGRID) [PMID 33961781].
KRT40 interacts with ZNRF2P1 (BioGRID) [PMID 25416956]; ZSCAN21 (IntAct/BioGRID) [PMID 25416956].